GOBP_RESPONSE_TO_ACETYLCHOLINE
Homo sapiens, MSigDB 2026.2.Hs, GO biological process

response to acetylcholine

Exact source: GO:1905144

Members (49):
AGRN, ATP2B4, CDK5R1, CHRM1, CHRM2, CHRM3, CHRM4, CHRM5, CHRNA1, CHRNA10, CHRNA2, CHRNA3, CHRNA4, CHRNA5, CHRNA6, CHRNA7, CHRNA9, CHRNB1, CHRNB2, CHRNB3, CHRNB4, CHRND, CHRNE, CHRNG, EDNRA,
FBN1, GNA11, GNA15, GNAQ, GNB1, GRK2, HRH3, HRH4, ITPR1, LY6E, LY6G6D, LY6H, LY6S, LYNX1, LYPD1, OPRM1, PLCB1, PRKCB, PSCA, RGS10, RGS8, ROCK2, SLURP2, TSPO
